Gene list: KYSE-150
Species: Homo sapiens
Database: Harmonizome dataset Sanger Dependency Map Cancer Cell Line Proteomics
Description: cell line derived from Esophageal Squamous Cell Carcinoma Tumour (Cell Model Passports, SIDM01031)
Link: https://cellmodelpassports.sanger.ac.uk/passports/SIDM01031
Set type: cell line
Association: gene-cell line associations by differential expression of genes across cell lines
Measurement: protein expression by mass spectrometry

Higher abundance (100):
ABCF1, ACOT13, ANKRD2, ARPC5L, BNIP1, C1QBP, C20orf204, CCDC126, CCDC170, CCDC81, CDC40, CHMP4BP1, CLPP, CLTB, COA6, CREG1, DDR1, DDX21, DDX47, DHX16, DLG1, DNTTIP2, ERAL1, ERMP1, FER1L4,
FLVCR1, FTSJ3, FUBP3, GPKOW, GTPBP4, H1-1, HMGN4, HMOX2, HNRNPAB, HRAS, IARS2, ITGA4, JAM3, KIAA1671, LLPH, LOC105373020, LYRM7, M6PR, MDC1, MPHOSPH10, MRPL14, MRPL33, MRPL53, MRPS16, MRPS18C,
MRPS22, MRPS23, MRPS25, MRPS28, MRPS31, MRPS35, MRRF, MYBBP1A, NDUFAB1, NENF, NIFK, NOP16, NOP2, NYX, PACSIN3, PKP2, PLGRKT, PPP2R5A, RAB3GAP2, RAC1, RALA, RBM17, RBM34, RIF1, RRP12,
RRP15, SACK1B, SCO1, SCPEP1, SCUBE1, SIPA1, SLC3A2, SLC7A1, SLC7A5, SNX33, STXBP3, SURF6, TASOR, TCOF1, TFAP4, THOC3, TJP1, TJP2, TOMM22, TOMM6, TRMT10C, TUFM, UHRF2, WARS2, WDR36

Lower abundance (98):
- ABHD6 (abhydrolase domain containing 6, acylglycerol lipase)
- ADSL (adenylosuccinate lyase)
- ALDH1B1 (aldehyde dehydrogenase 1 family member B1)
- APBB1IP (amyloid beta precursor protein binding family B member 1 interacting protein)
- ARFGAP3 (ARF GTPase activating protein 3)
- ARMCX3 (armadillo repeat containing X-linked 3)
- ARPP19 (cAMP regulated phosphoprotein 19)
- ARRDC1 (arrestin domain containing 1)
- ASAP1 (ArfGAP with SH3 domain, ankyrin repeat and PH domain 1)
- ATG16L1 (autophagy related 16 like 1)
- ATG5 (autophagy related 5)
- BANP (BTG3 associated nuclear protein)
- CASP6 (caspase 6)
- CD19 (CD19 molecule)
- CENPM (centromere protein M)
- CHMP4A (charged multivesicular body protein 4A)
- CLTA (clathrin light chain A)
- CMTR1 (cap methyltransferase 1)
- CNOT11 (CCR4-NOT transcription complex subunit 11)
- COL7A1 (collagen type VII alpha 1 chain)
- CRB2 (crumbs cell polarity complex component 2)
- DIS3L2 (DIS3 like 3'-5' exoribonuclease 2)
- DNAAF10 (dynein axonemal assembly factor 10)
- EEF2K (eukaryotic elongation factor 2 kinase)
- ERAP2 (endoplasmic reticulum aminopeptidase 2)
- FAM76B (family with sequence similarity 76 member B)
- FARP2 (FERM, ARH/RhoGEF and pleckstrin domain protein 2)
- FGF11 (fibroblast growth factor 11)
- GALK1 (galactokinase 1)
- GATM (glycine amidinotransferase)
- GCG (glucagon)
- GEMIN7 (gem nuclear organelle associated protein 7)
- GGPS1 (geranylgeranyl diphosphate synthase 1)
- GPR82 (G protein-coupled receptor 82)
- HAUS6 (HAUS augmin like complex subunit 6)
- HDIP1 (HDAC and MIER1 interacting protein 1)
- HEMK2 (HemK methyltransferase 2, ETF1 glutamine and histone H4 lysine)
- HSP90AA4P (heat shock protein 90 alpha family class A member 4, pseudogene)
- HSPA2 (heat shock protein family A (Hsp70) member 2)
- IGDCC4 (immunoglobulin superfamily DCC subclass member 4)
- IL6ST (interleukin 6 cytokine family signal transducer)
- INPP4B (inositol polyphosphate-4-phosphatase type II B)
- JADE2 (jade family PHD finger 2)
- LAGE3 (L antigen family member 3)
- LDAH (lipid droplet associated hydrolase)
- LRP8 (LDL receptor related protein 8)
- LZIC (leucine zipper and CTNNBIP1 domain containing)
- MCL1 (MCL1 apoptosis regulator, BCL2 family member)
- MCUR1 (mitochondrial calcium uniporter regulator 1)
- MGST1 (microsomal glutathione S-transferase 1)
- MICA (MHC class I polypeptide-related sequence A)
- MVB12A (multivesicular body subunit 12A)
- NCOA7 (nuclear receptor coactivator 7)
- NF2 (NF2, moesin-ezrin-radixin like (MERLIN) tumor suppressor)
- NFYA (nuclear transcription factor Y subunit alpha)
- NNT (nicotinamide nucleotide transhydrogenase)
- NTPCR (nucleoside-triphosphatase, cancer-related)
- NUDT2 (nudix hydrolase 2)
- OGFOD3 (2-oxoglutarate and iron dependent oxygenase domain containing 3)
- ORC6 (origin recognition complex subunit 6)
- PALMD (palmdelphin)
- PBRM1 (polybromo 1)
- PCSK6 (proprotein convertase subtilisin/kexin type 6)
- PIN4 (peptidylprolyl cis/trans isomerase, NIMA-interacting 4)
- PKHD1 (PKHD1 ciliary IPT domain containing fibrocystin/polyductin)
- PLK1 (polo like kinase 1)
- POLB (DNA polymerase beta)
- POMP (proteasome maturation protein)
- PPCS (phosphopantothenoylcysteine synthetase)
- PPIP5K2 (diphosphoinositol pentakisphosphate kinase 2)
- PPP2R5D (protein phosphatase 2 regulatory subunit B'delta)
- PTP4A1 (protein tyrosine phosphatase 4A1)
- PYGM (glycogen phosphorylase, muscle associated)
- RABGGTB (Rab geranylgeranyltransferase subunit beta)
- REEP3 (receptor accessory protein 3)
- RPS3P1 (ribosomal protein S3 pseudogene 1)
- RRN3 (RNA polymerase I transcription factor RRN3)
- SCYL1 (SCY1 like pseudokinase 1)
- SLC29A1 (solute carrier family 29 member 1 (Augustine blood group))
- SLC39A7 (solute carrier family 39 member 7)
- SLC5A3 (solute carrier family 5 member 3)
- SMG6 (SMG6 nonsense mediated mRNA decay factor)
- SNX22 (sorting nexin 22)
- SPAG7 (sperm associated antigen 7)
- STARD7 (StAR related lipid transfer domain containing 7)
- SYK (spleen associated tyrosine kinase)
- TCEAL4 (transcription elongation factor A like 4)
- TIMM23 (translocase of inner mitochondrial membrane 23)
- TONSL (tonsoku like, DNA repair protein)
- URM1 (ubiquitin related modifier 1)
- USP13 (ubiquitin specific peptidase 13)
- UXT (ubiquitously expressed prefoldin like chaperone)
- WDR47 (WD repeat domain 47)
- WFIKKN2 (WAP, follistatin/kazal, immunoglobulin, kunitz and netrin domain containing 2)
- XRCC4 (X-ray repair cross complementing 4)
- ZFP36L1 (ZFP36 like 1 zinc finger CCCH-type)
- ZNF428 (zinc finger protein 428)
- ZNF516 (zinc finger protein 516)
